# positive regulation of cellular protein localization

Organism: Mus musculus
Source: miEAA, miRPathDB GO Biological process mature

microRNAs (3):
mmu-miR-1a-3p, mmu-miR-206-3p, mmu-miR-222-3p
